Organism: Mus musculus
Source: Gene Ontology annotations
Aspect: biological process
Evidence codes: IMP mutant phenotype

Genes annotated directly (1):
- Bcl6 (B cell leukemia/lymphoma 6): acts upstream of or within, IMP (regulates memory T cell differentiation) PMID:15240675

Further genes annotated to more specific terms (5):
Cd46, Fgl2, Il23a, Pck1, Tnfsf4

GO term: regulation of memory T cell differentiation
Any process that modulates the frequency, rate, or extent of memory T cell differentiation.
Identifier: GO:0043380
Synonyms: regulation of memory T lymphocyte differentiation; regulation of memory T-cell differentiation; regulation of memory T-lymphocyte differentiation
Parent terms: is a regulation of immune effector process; is a regulation of T cell differentiation; is a regulation of immune response
Regulates: regulates memory T cell differentiation
Child terms with annotated genes: negative regulation of memory T cell differentiation (1); positive regulation of memory T cell differentiation (4)
